Organism: Sus scrofa
Source: Gene Ontology annotations
Aspect: biological process
Evidence codes: IEA electronic annotation

Genes annotated directly (1):
- SELENOF (selenoprotein F): involved in, IEA

GO term: 'de novo' post-translational protein folding
The process of assisting in the correct noncovalent folding of newly formed polypeptides or folding intermediates of polypeptides that have exited the ribosome and/or have been stabilized and transferred by other chaperone proteins. This process could involve several cycles of ATP hydrolysis.
Identifier: GO:0051084
Synonyms: 'de novo' posttranslational protein folding
Parent terms: is a 'de novo' protein folding
